GO term: SUMO ligase activity
Species: Sus scrofa
Database: Gene Ontology annotations
Description: Catalysis of the transfer of SUMO to a substrate protein via the reaction X-SUMO + S = X + S-SUMO, where X is either an E2 or E3 enzyme, the X-SUMO linkage is a thioester bond, and the S-SUMO linkage is an isopeptide bond between the C-terminal amino acid of SUMO and the epsilon-amino group of lysine residues in the substrate.
Identifier: GO:0061665
Parent terms: is a SUMO transferase activity; is a ubiquitin-like protein ligase activity
Aspect: molecular function
Evidence codes: IBA biological aspect of ancestor; IEA electronic annotation

Genes annotated directly: enables, IBA; IEA (5):
CBX4, PIAS1, PIAS2, PIAS4, ZNF451

Genes annotated directly: enables, IBA (5):
MUL1, NSMCE2, PIAS3, ZMIZ1, ZMIZ2

Genes annotated directly: enables, IEA (4):
- EGR2 (early growth response 2)
- RGPD4 (RANBP2 like and GRIP domain containing 4)
- TRIM28 (tripartite motif containing 28)
- ZBED1 (zinc finger BED-type containing 1)
